microtubule cytoskeleton
Mus musculus, miEAA, miRPathDB GO Cellular component mature

microRNAs (3):
mmu-miR-1932, mmu-miR-450a-5p, mmu-miR-5104
